# Reduced factor XI activity

Organism: Homo sapiens
Source: DisGeNET, all sources
Class: Finding

Score 0.1 to 0.3 (7):
- F11 (coagulation factor XI)
- MGAT2 (alpha-1,6-mannosyl-glycoprotein 2-beta-N-acetylglucosaminyltransferase)
- MPI (mannose phosphate isomerase)
- PMM2 (phosphomannomutase 2)
- ALG6 (ALG6 alpha-1,3-glucosyltransferase)
- NGLY1 (N-glycanase 1)
- RFT1 (RFT1 glycolipid translocator homolog)

UMLS: C4317093
